# six7

Organism: Danio rerio
Source: FishEnrichr library GO Biological Process 2018
Set type: genes annotated to a Gene Ontology biological process

Genes (53):
- bhlhe40 (basic helix-loop-helix family, member e40)
- bhlhe41 (basic helix-loop-helix family, member e41)
- cdkn1ba (cyclin dependent kinase inhibitor 1Ba)
- cdkn1bb (cyclin dependent kinase inhibitor 1Bb)
- cry2 (cryptochrome circadian regulator 2)
- dmbx1a (diencephalon/mesencephalon homeobox 1a)
- dr1 (down-regulator of transcription 1)
- foxl1 (forkhead box L1)
- foxo1a (forkhead box O1 a)
- foxo1b (forkhead box O1 b)
- hes6 (hes family bHLH transcription factor 6)
- homeza (homeobox and leucine zipper encoding a)
- homezb (homeobox and leucine zipper encoding b)
- hoxa13b (homeobox A13b)
- insm1a (INSM transcriptional repressor 1a)
- insm1b (INSM transcriptional repressor 1b)
- kat7a (lysine acetyltransferase 7a)
- kat7b (lysine acetyltransferase 7b)
- kdm1a (lysine demethylase 1a)
- lhx1a (LIM homeobox 1a)
- mta1 (metastasis associated 1)
- mta2 (metastasis associated 1 family, member 2)
- mta3 (metastasis associated 1 family, member 3)
- nrip1a (nuclear receptor interacting protein 1a)
- nrip1b (nuclear receptor interacting protein 1b)
- raraa (retinoic acid receptor, alpha a)
- rarab (retinoic acid receptor, alpha b)
- riox1 (ribosomal oxygenase 1)
- rnf2 (ring finger protein 2)
- si:ch211-166g5
- si:ch211-232b12
- si:ch73-63e15
- si:dkey-10f23
- six3a (SIX homeobox 3a)
- six3b (SIX homeobox 3b)
- six4a (SIX homeobox 4a)
- six4b (SIX homeobox 4b)
- six5 (SIX homeobox 5)
- six9 (SIX homeobox 9)
- sox11a (SRY-box transcription factor 11a)
- sox11b (SRY-box transcription factor 11b)
- sox21a (SRY-box transcription factor 21a)
- sox21b (SRY-box transcription factor 21b)
- sox32 (SRY-box transcription factor 32)
- tfap2b (transcription factor AP-2 beta)
- thraa (thyroid hormone receptor alpha a)
- thrab (thyroid hormone receptor alpha b)
- uhrf1 (ubiquitin-like with PHD and ring finger domains 1)
- wnt11 (wingless-type MMTV integration site family, member 11)
- zbtb14 (zinc finger and BTB domain containing 14)
- zfpm1 (zinc finger protein, FOG family member 1)
- znf703 (zinc finger protein 703)
- znf831 (zinc finger protein 831)
